Organism: Homo sapiens
Source: Harmonizome dataset HMDB Metabolites of Enzymes
Set type: metabolite
Association: protein-metabolite associations by manual literature curation
Measurement: association by literature curation

Genes (29):
- PLPP2 (phospholipid phosphatase 2)
- AGK (acylglycerol kinase)
- AGPAT1 (1-acylglycerol-3-phosphate O-acyltransferase 1)
- AGPAT4 (1-acylglycerol-3-phosphate O-acyltransferase 4)
- LIPI (lipase I)
- AGPAT3 (1-acylglycerol-3-phosphate O-acyltransferase 3)
- ACP6 (acid phosphatase 6, lysophosphatidic)
- AGPAT2 (1-acylglycerol-3-phosphate O-acyltransferase 2)
- LPAR4 (lysophosphatidic acid receptor 4)
- LPAR2 (lysophosphatidic acid receptor 2)
- PLPP1 (phospholipid phosphatase 1)
- AGPAT5 (1-acylglycerol-3-phosphate O-acyltransferase 5)
- PLPP3 (phospholipid phosphatase 3)
- LPAR1 (lysophosphatidic acid receptor 1)
- PTK2B (protein tyrosine kinase 2 beta)
- LPAR3 (lysophosphatidic acid receptor 3)
- LPGAT1 (lysophosphatidylglycerol acyltransferase 1)
- LPCAT1 (lysophosphatidylcholine acyltransferase 1)
- LCLAT1 (lysocardiolipin acyltransferase 1)
- PTK2 (protein tyrosine kinase 2)
- LPAR6 (lysophosphatidic acid receptor 6)
- GPAT3 (glycerol-3-phosphate acyltransferase 3)
- LPCAT4 (lysophosphatidylcholine acyltransferase 4)
- LIPH (lipase H)
- GPAT4 (glycerol-3-phosphate acyltransferase 4)
- LPCAT2 (lysophosphatidylcholine acyltransferase 2)
- PLPPR4 (phospholipid phosphatase related 4)
- ENPP2 (ectonucleotide pyrophosphatase/phosphodiesterase 2)
- LPAR5 (lysophosphatidic acid receptor 5)

Gene list: LPA(P-16:0e/0:0)
Link: http://www.hmdb.ca/metabolites/HMDB11154
